# PPARGC1A

Organism: Homo sapiens
Source: miEAA, NPInter mature

microRNAs (16):
hsa-miR-1183, hsa-miR-1538, hsa-miR-154-3p, hsa-miR-27a-3p, hsa-miR-27b-3p, hsa-miR-3148, hsa-miR-335-3p, hsa-miR-378a-5p, hsa-miR-425-5p, hsa-miR-485-3p, hsa-miR-487a-3p, hsa-miR-495-3p, hsa-miR-497-3p, hsa-miR-513a-3p, hsa-miR-642a-5p, hsa-miR-877-3p
